Gene list: Vitamin B 12
Species: Homo sapiens
Database: Harmonizome dataset CTD Gene-Chemical Interactions
Link: http://ctdbase.org/detail.go?type=chem&acc=D014805
Set type: chemical
Association: gene-chemical associations by manual literature curation
Measurement: association by literature curation

Genes (16):
- FUT2 (fucosyltransferase 2 (H blood group))
- CYP2E1 (cytochrome P450 family 2 subfamily E member 1)
- AS3MT (arsenite methyltransferase)
- TNF (tumor necrosis factor)
- PPARA (peroxisome proliferator activated receptor alpha)
- CAT (catalase)
- MAOB (monoamine oxidase B)
- MTR (5-methyltetrahydrofolate-homocysteine methyltransferase)
- ALDH2 (aldehyde dehydrogenase 2 family member)
- ABCD4 (ATP binding cassette subfamily D member 4)
- TCN2 (transcobalamin 2)
- AXIN1 (axin 1)
- IL6 (interleukin 6)
- CRP (C-reactive protein)
- MMACHC (metabolism of cobalamin associated C)
- HBA1 (hemoglobin subunit alpha 1)
